# CUGAAAA

Organism: Mus musculus
Source: miEAA, miRBase Seed family mature

microRNAs (2):
- mmu-miR-7227-3p
- mmu-miR-875-3p
